Organism: Homo sapiens
Source: MSigDB 2026.2.Hs, GO molecular function

Members (64):
- SLC16A10 (solute carrier family 16 member 10)
- SLC25A29 (solute carrier family 25 member 29)
- SLC7A9 (solute carrier family 7 member 9)
- SLC25A18 (solute carrier family 25 member 18)
- SLC6A7 (solute carrier family 6 member 7)
- TMEM44 (transmembrane protein 44)
- SLC36A2 (solute carrier family 36 member 2)
- SLC25A15 (solute carrier family 25 member 15)
- SLC36A4 (solute carrier family 36 member 4)
- SLC7A1 (solute carrier family 7 member 1)
- SLC6A20 (solute carrier family 6 member 20)
- SLC43A1 (solute carrier family 43 member 1)
- MFSD12 (major facilitator superfamily domain containing 12)
- SLC38A2 (solute carrier family 38 member 2)
- SLC43A2 (solute carrier family 43 member 2)
- SLC3A2 (solute carrier family 3 member 2)
- CTNS (cystinosin, lysosomal cystine transporter)
- SLC7A3 (solute carrier family 7 member 3)
- SLC7A11 (solute carrier family 7 member 11)
- SFXN1 (sideroflexin 1)
- SLC38A5 (solute carrier family 38 member 5)
- SLC7A5 (solute carrier family 7 member 5)
- SLC25A2 (solute carrier family 25 member 2)
- SLC7A4 (solute carrier family 7 member 4)
- SLC7A7 (solute carrier family 7 member 7)
- SLC17A7 (solute carrier family 17 member 7)
- SLC47A1 (solute carrier family 47 member 1)
- SLC7A6 (solute carrier family 7 member 6)
- SLC17A6 (solute carrier family 17 member 6)
- SLC36A1 (solute carrier family 36 member 1)
- SLC1A2 (solute carrier family 1 member 2)
- SLC17A8 (solute carrier family 17 member 8)
- SLC7A8 (solute carrier family 7 member 8)
- SLC38A9 (solute carrier family 38 member 9)
- SLC38A3 (solute carrier family 38 member 3)
- SLC6A15 (solute carrier family 6 member 15)
- SLC66A1 (solute carrier family 66 member 1)
- SLC36A3 (solute carrier family 36 member 3)
- SLC7A2 (solute carrier family 7 member 2)
- UCP2 (uncoupling protein 2)
- SLC7A13 (solute carrier family 7 member 13)
- SFXN3 (sideroflexin 3)
- SLC25A12 (solute carrier family 25 member 12)
- SLC3A1 (solute carrier family 3 member 1)
- SLC1A1 (solute carrier family 1 member 1)
- SLC38A1 (solute carrier family 38 member 1)
- SLC38A6 (solute carrier family 38 member 6)
- SLC22A2 (solute carrier family 22 member 2)
- SLC25A13 (solute carrier family 25 member 13)
- SLC1A6 (solute carrier family 1 member 6)
- SLC15A4 (solute carrier family 15 member 4)
- SLC1A7 (solute carrier family 1 member 7)
- SLC38A4 (solute carrier family 38 member 4)
- SLC25A22 (solute carrier family 25 member 22)
- SLC66A1LP (solute carrier family 66 member 1 like, pseudogene)
- SLC38A8 (solute carrier family 38 member 8)
- SLC25A45 (solute carrier family 25 member 45)
- SLC1A5 (solute carrier family 1 member 5)
- SLC1A3 (solute carrier family 1 member 3)
- SLC1A4 (solute carrier family 1 member 4)
- SLC38A7 (solute carrier family 38 member 7)
- SLC38A10 (solute carrier family 38 member 10)
- SLC38A11 (solute carrier family 38 member 11)
- SLC7A10 (solute carrier family 7 member 10)

Set: GOMF_L_AMINO_ACID_TRANSMEMBRANE_TRANSPORTER_ACTIVITY
L-amino acid transmembrane transporter activity
Exact source: GO:0015179
